# PMC10685161__F1

Organism: Homo sapiens
Source: Harmonizome dataset PFOCR Pathway Figure Associations 2024
Set type: pathway
Association: protein-pathway associations extracted from figures in published literature
Measurement: association by literature curation

Major UPR pathways initiated from the ER and the potential role of AGR2 in interacting with EGFR and MUC2 (Pathway Figure Optical Character Recognition, )

Genes (8):
- AGR2 (anterior gradient 2, protein disulphide isomerase family member)
- ATF4 (activating transcription factor 4)
- ATF6 (activating transcription factor 6)
- EGFR (epidermal growth factor receptor)
- EIF2A (eukaryotic translation initiation factor 2A)
- MUC2 (mucin 2, oligomeric mucus/gel-forming)
- TRAF2 (TNF receptor associated factor 2)
- XBP1 (X-box binding protein 1)

Study: PMC10685161
Link: https://pfocr.wikipathways.org/figures/PMC10685161__F1.html
